GO term: apical plasma membrane
Species: Canis lupus familiaris
Database: Gene Ontology annotations
Description: The region of the plasma membrane located at the apical end of the cell.
Identifier: GO:0016324
Parent terms: is a plasma membrane region; part of apical part of cell
Child terms with annotated genes: brush border membrane (28); intracellular canaliculus (2); external side of apical plasma membrane (1); cytoplasmic side of apical plasma membrane (3); apical plasma membrane urothelial plaque (2)
Aspect: cellular component
Evidence codes: EXP inferred from experiment; IBA biological aspect of ancestor; IDA direct assay; IEA electronic annotation; IMP mutant phenotype; ISA sequence alignment; ISS sequence or structural similarity; NAS non-traceable author statement

Genes annotated directly (17):
- ABCB11 (ATP binding cassette subfamily B member 11): is active in, IBA | located in, ISS; IEA
- AMN (amnion associated transmembrane protein): is active in, IBA | located in, IEA; ISS | part of, IMP PMID:15845892
- ANXA13 (annexin A13): located in, IDA PMID:10862718; IDA PMID:9744874; ISS; IEA
- CD34 (CD34 molecule): located in, ISS
- CD44 (CD44 molecule): located in, ISS
- CRB3 (crumbs cell polarity complex component 3): is active in, IEA | located in, EXP PMID:12527193; EXP PMID:12771187; IEA
- CUBN (cubilin): located in, IEA; ISS | part of, IDA PMID:6321516
- DUOX1 (dual oxidase 1): located in, NAS PMID:10806195; ISS; IEA
- GP2 (glycoprotein 2): is active in, IBA | located in, IEA | part of, IEA; ISS
- KCNMA1 (potassium calcium-activated channel subfamily M alpha 1): located in, IEA; ISA PMID:8973172
- OSMR (oncostatin M receptor): part of, IEA
- PATJ (PATJ crumbs cell polarity complex component): located in, IDA PMID:15738264; IEA
- PDGFRB (platelet derived growth factor receptor beta): located in, ISS
- PDPN (podoplanin): located in, IEA; ISS | is active in, IBA
- PODXL (podocalyxin like): is active in, IBA | located in, IDA PMID:15814834; IEA
- SCNN1B (sodium channel epithelial 1 subunit beta): is active in, IEA | located in, IEA; ISS
- UMOD (uromodulin): located in, IEA; ISS | is active in, IBA

Genes annotated directly: located in, IEA; ISS (8):
PKHD1, ATP1B1, ATP4A, DSTYK, FXYD1, PALS1, GJA1, FZD6

Genes annotated directly: located in, ISS; IEA (7):
- AQP1 (aquaporin 1)
- CTSK (cathepsin K)
- SLC5A3 (solute carrier family 5 member 3)
- ATP4B (ATPase H+/K+ transporting subunit beta)
- ATP6V1G2 (ATPase H+ transporting V1 subunit G2)
- DLG1 (discs large MAGUK scaffold protein 1)
- CTSV (cathepsin V)

Genes annotated directly: located in, IEA (188):
A0A8I3P3R2, A0A8I3PVI5, A0A8I3PYI8, A0A8I3RZB1, A0A8I3S379, A0A8I3S3H5, ABCC1, ABCC11, ABCC4, ABCC5, ABCG2, ABCG8, ACE2, ADCY8, ADRB2, AMOTL2, ANXA1, AQP10, AQP8, ASIC5, ATP1B2, ATP1B3, ATP2B2, ATP6V0A4, ATP6V0D2,
ATP6V1A, ATP8B1, C1QTNF5, CBLIF, CD36, CDC50A, CDHR2, CDHR5, CELSR3, CHRNA7, CIB1, CLDN1, CLDN25, CLDND1, CPO, CRB1, CRB2, CTSB, CTSL3, CYBRD1, DLL1, DPEP1, DPEP2, DPP4, DUOX2,
DUOXA1, DUOXA2, ECRG4, ENPEP, ENPP3, ERBB3, EZR, F2RL2, FN1, FZD3, GABRP, GPR143, HIP1R, HPN, IGSF5, IL6R, IQGAP1, JAG1, KCNE2, LCT, LDLR, LOC100686848, LOC119866851, LOC482987, LOC489640,
LOC489748, LOC609612, LRP2, LRP4, LRP8, MARVELD2, MGAM, MPDZ, MYO1A, MYO7A, NAALADL1, NHERF2, NOD1, NOTCH1, OTOA, OTOG, P2RX2, PARD3, PDZK1IP1, PFKM, PLB1, PLD1, PLLP, PLPP1, PRKCI,
PRKCZ, PRKG2, PROM1, PTEN, PTPRH, PTPRO, PTPRQ, RAB17, RDX, RIPOR2, S100G, SCNN1A, SHROOM4, SI, SLC10A2, SLC11A2, SLC13A2, SLC16A2, SLC16A3, SLC16A8, SLC17A3, SLC20A2, SLC22A1, SLC22A11, SLC22A13,
SLC22A2, SLC22A3, SLC22A5, SLC26A11, SLC26A2, SLC26A4, SLC26A7, SLC26A9, SLC29A1, SLC29A2, SLC29A3, SLC29A4, SLC2A2, SLC2A9, SLC30A6, SLC38A3, SLC39A10, SLC39A14, SLC39A3, SLC39A4, SLC39A8, SLC44A4, SLC46A1, SLC47A1, SLC4A11,
SLC4A2, SLC4A8, SLC5A10, SLC5A11, SLC5A12, SLC5A2, SLC5A6, SLC5A8, SLC67A1, SLC6A18, SLC6A19, SLC6A6, SLC6A8, SLC7A1, SLC7A5, SLC7A8, SLC7A9, SLC9A1, SLC9A2, SLC9A3, SLC9A4, SLC9A8, SLC9B2, SLCO2B1, SPEF1,
STK26, STK39, STXBP2, STXBP3, THY1, TLR9, TMEM114, TMEM174, TRPV5, UPK1B, UPK2, VLDLR, ZMYND10

Genes annotated directly: is active in, IBA (14):
- ABCB5 (ATP binding cassette subfamily B member 5)
- CMTM8 (CKLF like MARVEL transmembrane domain containing 8)
- MAL (mal, T cell differentiation protein)
- MAL2 (mal, T cell differentiation protein 2)
- MALL (mal, T cell differentiation protein like)
- MARVELD3 (MARVEL domain containing 3)
- RAB27A (RAB27A, member RAS oncogene family)
- RAPGEF2 (Rap guanine nucleotide exchange factor 2)
- RAPGEF6 (Rap guanine nucleotide exchange factor 6)
- SLC12A5 (solute carrier family 12 member 5)
- SLC12A7 (solute carrier family 12 member 7)
- SLC12A8 (solute carrier family 12 member 8)
- SLC12A9 (solute carrier family 12 member 9)
- SLC23A1 (solute carrier family 23 member 1)

Genes annotated directly: is active in, IBA | located in, IEA; ISS (4):
- SLC15A1 (solute carrier family 15 member 1)
- CFTR (CF transmembrane conductance regulator)
- RHCG (Rh family C glycoprotein)
- AQP2 (aquaporin 2)

Genes annotated directly: is active in, IBA | located in, IEA (47):
SLC17A4 TRPM6 NHERF4 SLC4A7 SLC12A2 BST2 SLC6A20 ABCB1 PARD3B SLC2A1 LOC475605 SLC34A2 PLET1 NHERF1 PDZK1 TCIRG1 PARD6G SLC31A1 HAX1 SLC12A3 ABCG5 KIAA1614 SLC15A2 MUC1 SLC3A2
SLC34A3 SLC34A1 OCLN ATP6V1B2 SLC2A13 PROM2 AQP6 SHROOM1 SLC12A1 PARD6B OCEL1 PARD6A SHROOM3 KNCN ABCC2 TMEM235 MIP A0A8I3RRG9 SLC17A5 SLC17A1 ABCB4 SLC19A1

Genes annotated directly: is active in, IEA (5):
SLC24A4, NEDD4L, LRRC15, IL10RA, KCNQ1

Genes annotated directly: is active in, IEA | located in, IEA (4):
SCNN1G, SLC3A1, SLC1A1, ADGRG2

Further genes annotated to more specific terms (10):
- C2CD2L (C2CD2 like)
- DRD5 (dopamine receptor D5)
- FRMD1 (FERM domain containing 1)
- FRMD6 (FERM domain containing 6)
- GNA12 (G protein subunit alpha 12)
- GNA13 (G protein subunit alpha 13)
- LIMA1 (LIM domain and actin binding 1)
- PLD2 (phospholipase D2)
- SLC28A3 (solute carrier family 28 member 3)
- SLC75A1 (solute carrier family 75 member 1)
